Organism: Homo sapiens
Source: CellMarker 2.0
Tissue: Ileum
Condition: normal

Marker genes (3):
- ASCL2 (achaete-scute family bHLH transcription factor 2): experiment (PMID 34309190)
- OLFM4 (olfactomedin 4): experiment (PMID 34309190)
- SMOC2 (SPARC related modular calcium binding 2): experiment (PMID 34309190)

Cell type: Stem cell, Ileum
Cell Ontology: CL:0000034
Papers: Single-cell transcriptomics reveals immune response of intestinal cell types to viral infection. Molecular systems biology 2021 (PMID 34309190)
